Set: Disorders of lacrimal system
Species: Homo sapiens
Database: Enrichr library PheWeb 2019
Set type: genes mapped to variants associated with a trait
Resource: http://pheweb.sph.umich.edu/

Genes (15):
FLVCR1, KRT75, ADGRA3, NUDT12, ACSS3, NXN, IGSF9B, DAOA, TENM2, SPATA17, RP11-389E17.1, DNAJB6, DCLRE1C, MRPL39, PRMT6
